GDP biosynthetic process
Schizosaccharomyces pombe, Gene Ontology annotations

The chemical reactions and pathways resulting in the formation of GDP, guanosine 5'-diphosphate.

Identifier: GO:0046711
Synonyms: GDP anabolism; GDP biosynthesis; GDP formation; GDP synthesis
Parent terms: is a purine ribonucleotide biosynthetic process; is a purine ribonucleoside diphosphate biosynthetic process; is a GDP metabolic process
Aspect: biological process
Evidence codes: IBA biological aspect of ancestor

Genes annotated directly (1):
- guk1 (guanylate kinase): involved in, IBA
